Organism: Homo sapiens
Source: Harmonizome dataset WikiPathways Pathways 2024
Set type: pathway
Association: protein-pathway associations from curated pathways
Measurement: association by literature curation

Genes (9):
- ADH5 (alcohol dehydrogenase 5 (class III), chi polypeptide)
- ALDH1A1 (aldehyde dehydrogenase 1 family member A1)
- ALDH1L1 (aldehyde dehydrogenase 1 family member L1)
- CBS (cystathionine beta-synthase)
- CEBPB (CCAAT enhancer binding protein beta)
- CREB1 (cAMP responsive element binding protein 1)
- CYP2E1 (cytochrome P450 family 2 subfamily E member 1)
- MTHFR (methylenetetrahydrofolate reductase)
- MTR (5-methyltetrahydrofolate-homocysteine methyltransferase)

Gene set: Folate alcohol and cancer pathway hypotheses
Link: https://www.wikipathways.org/pathways/WP1589.html
